Set: PMC4430703-leu2014331x15.xlsx-Sup Table S13-DDR genes-Overlap With Dexseq Significant Data DDR1
Species: Homo sapiens
Database: Enrichr library Rummagene kinases
Study: PMC4430703
Set type: gene sets mined from supplementary tables of open-access papers
Resource: https://rummagene.com/

Genes (43):
ACSM5, AKAP13, ARAP1, BIRC2, CCDC90B, CHERP, CNP, EDEM3, ENY2, FAM177A1, FGF11, HCCS, ITSN1, KATNB1, LPIN2, MDM4, NAA10, NBR1, NPM1, NUMA1, PIAS1, PIGP, PSMA4, PTK2, PTPRN,
RCN2, SCAPER, SMAD4, SNRPG, SNRPGP15, SPART, TBC1D20, TCEA1, TPM3, TTC3, TUBE1, ZBTB44, ZNF655, ZNG1A, ZNG1B, ZNG1C, ZNG1E, ZNG1F
